Gene list: Lymphocytic hypophysitis
Species: Homo sapiens
Database: Enrichr library Rare Diseases AutoRIF ARCHS4 Predictions
Set type: genes associated with a disease
Resource: https://amp.pharm.mssm.edu/geneshot/

Genes (200):
DPP7, SIGLEC1, TNFRSF1B, LILRB3, IFNGR2, C5AR1, IRF9, RELB, NRROS, CYBA, HLA-DRB1, SQOR, PSAP, C1QC, SIPA1, RIN3, UNC93B1, KCNAB2, LGMN, FOLR2, MGAT1, GM2A, HLA-DMB, IL1RN, GBP2,
RUNX3, PRKCD, TNIP1, HLA-DRB3, SOCS1, LILRB2, STAT5A, DHX58, NPL, CSF1R, SIGLEC9, CD37, HLA-DMA, GCH1, AIF1, LILRB1, OGFR, GPSM3, NINJ1, IRF7, P2RX7, LCP2, DOK3, IL10, ADAM8,
SHFL, JAK3, GRN, THEMIS2, TMC6, APOBR, PLEKHO2, ARPC1B, CD74, FCGRT, ARHGAP4, C1QA, UBALD2, ARID5A, PSMB10, MYO1G, SUSD6, LCP1, PPM1M, TOM1, VAV1, STXBP2, CARMIL2, PIK3AP1, CORO1A,
ZC3H12A, RHOG, TFEB, HLA-DQB1, LGALS9, HCLS1, ACP5, PTPN6, TICAM1, IL4R, RNF19B, CD48, TYMP, IFI35, MYO9B, HLA-A, SASH3, CD163, SPI1, NFKB2, PLCB2, PARP10, GNAI2, ITGAX, LSP1,
LILRA6, SIRPA, CD4, CSK, NFKB1, BCL3, LAPTM5, CAPG, RAB7B, STAT6, SLC2A6, CH507-9B2.1, TNFRSF14, LILRB5, GPR84, SH3BP1, MX2, NCKAP1L, FGD2, PIK3R5, CYTH1, HLA-E, TPP1, CD53, PARP12,
WAS, TYROBP, CYTH4, GPR132, ICAM1, HLA-B, ADORA2A, CTSZ, NCF1, ADPRH, NPC2, TNFAIP2, ISG20, TNFAIP8, MSC, PIM3, ARPC4, SLAMF7, KCNN4, FERMT3, IL10RA, GPR137B, HLA-DPB1, CCDC88B, RPS6KA1,
AMPD3, ADGRE2, ACAP1, STX11, TCIRG1, CCR1, RASSF5, NCF4, IRF5, CD14, MAN2B1, NFKBIE, FTL, TAP1, SLAMF1, IFIH1, EMILIN2, PARVG, CD40, ARRB2, IFI30, EHD1, TRAF1, RAC2, NCF1C,
GRAMD1A, GMIP, PSD4, CTSB, ADA2, IRF1, PILRA, CORO7, TSPAN33, PLEKHO1, TBXAS1, ARHGAP45, SLC43A2, LILRB4, CCR5, MMP19, PLAUR, FMNL1, TGFB1, ARHGAP30, SLC15A3, HCK, RASAL3, MAP4K1, DENND1C
